Organism: Mus musculus
Source: Mouse Genome Informatics, Mammalian Phenotype annotations of single-gene genotypes

Genes whose perturbation gives this phenotype (5):
- Eef1a2 (eukaryotic translation elongation factor 1 alpha 2): stn/stn
- Gtf2i (general transcription factor II I): Gtf2i<tm1Vcam>/Gtf2i<tm1Vcam> PMID:20403157
- Crebbp (CREB binding protein): Crebbp<Gt(U-San)112Imeg>/Crebbp<+> PMID:9949198
- Tbx15 (T-box 15): Tbx15<de>/Tbx15<de> PMID:13654621
- Alx1 (ALX homeobox 1): Alx1<em1Jian>/Alx1<em1Jian> PMID:35127681

Phenotype: broad nasal bridge
wider than normal upper part of the ridge of the nose
Identifier: MP:0000449
Synonyms: broadened nasal bridge; wide nasal bridge; widened nasal bridge
Parent terms: is a abnormal nasal bridge morphology
